MBNL2 (Homo sapiens): relations recorded in curated interaction databases

MBNL2 interacts with ACOX1 (IntAct/BioGRID) [PMID 26186194, 28514442, 33961781]; BMI1 (BioGRID) [PMID 24457600]; CELF1 (BioGRID) [PMID 29395067]; CUL3 (BioGRID) [PMID 35563538]; DAZL (BioGRID) [PMID 29395067]; DCAF4 (BioGRID) [PMID 37689310]; ELAVL1 (BioGRID) [PMID 19322201]; ENO1 (BioGRID) [PMID 22658674]; HNF1A (BIND) [PMID 14988562]; HNRNPL (BioGRID) [PMID 28611215]; HNRNPLL (IntAct/BioGRID) [PMID 28514442]; HSD17B2 (BioGRID) [PMID 26186194]; MBNL1 (IntAct/BioGRID) [PMID 26186194, 28514442, 33961781]; MSI2 (BioGRID) [PMID 34133714]; MYC (BioGRID) [PMID 35013218]; NXF1 (BioGRID) [PMID 22658674]; PRKN (BioGRID) [PMID 35256949, 35509820]; QKI (BioGRID) [PMID 34133714]; RBM47 (BioGRID) [PMID 29395067]; RBMS1 (BioGRID) [PMID 29395067]; RBPMS (BioGRID) [PMID 34133714]; RIGI (BioGRID) [PMID 32513696]; SNRPA (IntAct/BioGRID) [PMID 32296183]; STAU1 (BioGRID) [PMID 36232890]; SUCLG1 (BioGRID) [PMID 35831314].
MBNL2 interacts with TAF1 (BIND) [PMID 12808131]; TIAL1 (IntAct/BioGRID) [PMID 32296183]; TNIP2 (BioGRID) [PMID 27609421]; ZC3HAV1L (BioGRID) [PMID 35831314].